STIL (Homo sapiens): relations recorded in curated interaction databases

STIL interacts with AARSD1 (IntAct/BioGRID) [PMID 28514442, 33961781]; AASDHPPT (IntAct/BioGRID) [PMID 26186194, 26638075]; ABLIM1 (IntAct/BioGRID) [PMID 26638075]; ACTR2 (IntAct/BioGRID) [PMID 26638075]; AKAP9 (BioGRID) [PMID 34079125]; ALMS1 (BioGRID) [PMID 34079125]; ANKRD26 (BioGRID) [PMID 34079125]; AP3M1 (IntAct/BioGRID) [PMID 26638075]; APC (BioGRID) [PMID 34079125]; ARHGAP32 (BioGRID) [PMID 34079125]; ARID1B (IntAct/BioGRID) [PMID 26638075]; ASPM (BioGRID) [PMID 34079125]; ATG7 (BioGRID) [PMID 33961781]; BAG2 (IntAct/BioGRID) [PMID 26638075, 33961781]; BAG3 (IntAct/BioGRID) [PMID 26638075]; BBS7 (IntAct/BioGRID) [PMID 28514442, 33961781]; BICD1 (BioGRID) [PMID 28718761]; BTF3 (IntAct/BioGRID) [PMID 26638075]; BTRC (IntAct/BioGRID) [PMID 26638075, 29445034]; C2CD3 (BioGRID) [PMID 34079125]; C6orf141 (IntAct/BioGRID) [PMID 28514442, 33961781]; CC2D1A (IntAct/BioGRID) [PMID 26638075]; CCDC138 (BioGRID) [PMID 34079125]; CCDC18 (BioGRID) [PMID 34079125]; CCNF (BioGRID) [PMID 33729478].
STIL interacts with CCNJL (IntAct/BioGRID) [PMID 26186194, 28514442, 33961781]; CDC16 (IntAct/BioGRID) [PMID 28514442, 33961781]; CDC37 (IntAct/BioGRID) [PMID 26638075]; CDK5RAP2 (BioGRID) [PMID 34079125]; CENPJ (IntAct/DIP/BioGRID) [PMID 22020124, 24076405, 24613305, 26638075, 34079125]; CEP131 (BioGRID) [PMID 34079125]; CEP135 (BioGRID) [PMID 34079125]; CEP152 (BioGRID) [PMID 34079125]; CEP192 (BioGRID) [PMID 34079125]; CEP350 (BioGRID) [PMID 34079125]; CEP85 (IntAct/BioGRID) [PMID 26638075, 34079125]; CEP97 (BioGRID) [PMID 34079125]; CFAP184 (BioGRID) [PMID 33961781]; CGN (BioGRID) [PMID 34079125]; CGNL1 (BioGRID) [PMID 34079125]; CNOT1 (BioGRID) [PMID 34079125]; CNOT10 (BioGRID) [PMID 34079125]; CNOT3 (IntAct/BioGRID) [PMID 26638075]; CNTROB (BioGRID) [PMID 34079125]; CRYL1 (IntAct/BioGRID) [PMID 28514442, 33961781]; CSTPP1 (BioGRID) [PMID 34079125]; CUL1 (IntAct/BioGRID) [PMID 26638075]; CUL3 (BioGRID) [PMID 35563538]; CYB5R3 (IntAct/BioGRID) [PMID 26638075]; DCAF15 (IntAct/BioGRID) [PMID 26186194, 28514442].
STIL interacts with DCP1A (BioGRID) [PMID 29395067]; DCP1B (IntAct/BioGRID) [PMID 26638075]; DCTN3 (BioGRID) [PMID 33961781]; DEF8 (IntAct/BioGRID) [PMID 28514442, 33961781]; DISC1 (BioGRID) [PMID 33961781]; DLG5 (BioGRID) [PMID 34079125]; DNAJA1 (IntAct/BioGRID) [PMID 26638075]; DOCK5 (IntAct/BioGRID) [PMID 28514442]; DUSP16 (BioGRID) [PMID 33961781]; DVL2 (BioGRID) [PMID 34299191]; DVL3 (IntAct/BioGRID) [PMID 26638075, 34079125]; EDC3 (IntAct/BioGRID) [PMID 26638075]; EGFR (BioGRID) [PMID 28065597]; EGLN3 (BioGRID) [PMID 26972000]; ENTR1 (IntAct/BioGRID) [PMID 26638075, 34079125]; ERVK3-1 (BioGRID) [PMID 26638075]; FAM193A (BioGRID) [PMID 34079125]; FBXL9P (BioGRID) [PMID 26186194]; FBXW11 (IntAct/BioGRID) [PMID 26638075]; FHIP1A (IntAct) [PMID 34882091]; FKBP4 (IntAct/BioGRID) [PMID 26638075]; GARRE1 (BioGRID) [PMID 29395067, 34079125]; GLMN (IntAct/BioGRID) [PMID 26638075]; GPATCH1 (IntAct/BioGRID) [PMID 26638075]; GTPBP1 (IntAct/BioGRID) [PMID 26638075].
STIL interacts with GUSBP5 (BioGRID) [PMID 33961781]; HAUS7 (IntAct/BioGRID) [PMID 26638075]; HINT1 (IntAct/BioGRID) [PMID 26638075]; HSPH1 (IntAct/BioGRID) [PMID 26638075]; IFT70B (BioGRID) [PMID 33961781]; INSYN2A (IntAct/BioGRID) [PMID 28514442]; IPO8 (BioGRID) [PMID 34079125]; IQCF2 (BioGRID) [PMID 33961781]; IQCN (IntAct/BioGRID) [PMID 28514442]; IRAK1 (IntAct/BioGRID) [PMID 26638075]; KIAA0753 (BioGRID) [PMID 34079125]; KIAA1217 (BioGRID) [PMID 34079125]; KIF14 (BioGRID) [PMID 34079125]; KIF7 (BioGRID) [PMID 34079125]; KRT78 (BioGRID) [PMID 33961781]; LIMD1 (IntAct/BioGRID) [PMID 26638075, 34079125]; LOXL4 (BioGRID) [PMID 33961781]; LRRC49 (IntAct/BioGRID) [PMID 26638075, 34079125]; LYPD4 (IntAct/BioGRID) [PMID 28514442, 33961781]; LZTS2 (BioGRID) [PMID 29395067]; MAGEA9 (BioGRID) [PMID 33961781]; MAGEA9B (BioGRID) [PMID 33961781]; MAGED1 (IntAct/BioGRID) [PMID 26638075]; MAPK9 (IntAct/BioGRID) [PMID 26638075]; MARF1 (BioGRID) [PMID 34079125].
STIL interacts with MB21D2 (IntAct/BioGRID) [PMID 26638075]; MIB1 (BioGRID) [PMID 31462741]; MKRN2 (BioGRID) [PMID 32460013]; MPHOSPH9 (BioGRID) [PMID 34079125]; MTMR6 (IntAct/BioGRID) [PMID 26638075]; NAA11 (BioGRID) [PMID 33961781]; NAA15 (IntAct/BioGRID) [PMID 26638075]; NEDD1 (IntAct/BioGRID) [PMID 26638075, 34079125]; NIN (BioGRID) [PMID 28718761, 34079125]; NINL (BioGRID) [PMID 28718761]; NME7 (IntAct/BioGRID) [PMID 26638075]; NMT1 (IntAct/BioGRID) [PMID 26638075]; NPAS1 (BioGRID) [PMID 33961781]; NUDCD2 (IntAct/BioGRID) [PMID 26638075]; NUDCD3 (BioGRID) [PMID 34079125]; OC90 (BioGRID) [PMID 33961781]; OFD1 (IntAct/BioGRID) [PMID 26638075, 34079125]; PCM1 (IntAct/BioGRID) [PMID 26638075]; PCNT (BioGRID) [PMID 34079125]; PEA15 (IntAct/BioGRID) [PMID 26638075]; PFDN4 (IntAct/BioGRID) [PMID 26638075]; PIBF1 (BioGRID) [PMID 34079125]; PICK1 (BioGRID) [PMID 33961781]; PIN1 (BioGRID/HPRD) [PMID 16024801]; PLEKHG1 (BioGRID) [PMID 34079125].
STIL interacts with PLK4 (IntAct/BioGRID) [PMID 24613305, 26188084, 27872092]; PPP4R1L (BioGRID) [PMID 33961781]; PPT1 (BioGRID) [PMID 26217791]; PRPS1 (IntAct/BioGRID) [PMID 26638075]; PSMD1 (BioGRID) [PMID 34079125]; PTGES3L-AARSD1 (IntAct/BioGRID) [PMID 28514442, 33961781]; RET (BioGRID) [PMID 26638075]; RGPD5 (BioGRID) [PMID 34079125]; RGPD6 (BioGRID) [PMID 34079125]; RPAP3 (IntAct/BioGRID) [PMID 26638075]; RPGRIP1L (BioGRID) [PMID 34079125]; RRM2 (IntAct/BioGRID) [PMID 26638075]; RTTN (BioGRID) [PMID 34079125]; S100A2 (BioGRID) [PMID 33961781]; SASS6 (IntAct/BioGRID) [PMID 22020124, 22349698, 26638075, 34079125]; SEC16A (BioGRID) [PMID 34079125]; SEC23B (IntAct/BioGRID) [PMID 26638075]; SEC24C (IntAct/BioGRID) [PMID 26638075]; SIPA1L2 (BioGRID) [PMID 34079125]; SIPA1L3 (BioGRID) [PMID 34079125]; SKP2 (IntAct/BioGRID) [PMID 28514442, 33961781]; SMG7 (IntAct/BioGRID) [PMID 26638075, 34079125]; SMG9 (IntAct/BioGRID) [PMID 26638075]; SOHLH1 (BioGRID) [PMID 33961781]; SSX2IP (IntAct/BioGRID) [PMID 26638075, 34079125].
STIL interacts with STIP1 (BioGRID) [PMID 34079125]; STUB1 (IntAct/BioGRID) [PMID 26638075]; SUGT1 (IntAct/BioGRID) [PMID 26638075]; SUPT16H (IntAct/BioGRID) [PMID 26638075]; SYNE3 (BioGRID) [PMID 34079125]; TBC1D8 (BioGRID) [PMID 34079125]; TBK1 (IntAct/BioGRID) [PMID 26638075]; TCHP (IntAct/BioGRID) [PMID 26638075, 34079125]; TKT (IntAct/BioGRID) [PMID 28514442, 33961781]; TNIP1 (BioGRID) [PMID 34079125]; TNPO1 (IntAct/BioGRID) [PMID 26638075, 34079125]; TNRC6A (BioGRID) [PMID 34079125]; TNRC6B (IntAct/BioGRID) [PMID 26638075, 34079125]; TNRC6C (BioGRID) [PMID 34079125]; TP53 (BioGRID) [PMID 34079125]; TPGS1 (IntAct/BioGRID) [PMID 26638075, 34079125]; TRIM37 (BioGRID) [PMID 32908313]; TRIP11 (BioGRID) [PMID 34079125]; TRIP6 (IntAct/BioGRID) [PMID 26638075, 34079125]; TSHR (BioGRID) [PMID 26186194]; TXNDC9 (IntAct/BioGRID) [PMID 26638075]; TXNL1 (BioGRID) [PMID 34079125]; UBXN6 (BioGRID) [PMID 33961781]; UNC45A (IntAct/BioGRID) [PMID 26638075]; UPF1 (IntAct/BioGRID) [PMID 26638075].
STIL interacts with USP54 (BioGRID) [PMID 34079125]; USP7 (IntAct/BioGRID) [PMID 26496610]; USP9X (BioGRID) [PMID 31197030]; VCPIP1 (IntAct/BioGRID) [PMID 26638075]; WASHC2C (BioGRID) [PMID 34079125]; WDR62 (BioGRID) [PMID 34079125]; WDR83 (IntAct/BioGRID) [PMID 26638075]; WWOX (BioGRID) [PMID 30619736]; XRN1 (IntAct/BioGRID) [PMID 26638075]; YEATS4 (IntAct/BioGRID) [PMID 26496610]; YTHDF3 (IntAct/BioGRID) [PMID 26638075]; YWHAH (IntAct/BioGRID) [PMID 36931259]; ZFP36 (BioGRID) [PMID 29395067].
STIL is in a complex with CENPJ (IntAct) [PMID 14681455, 24052813]; SASS6 (IntAct) [PMID 14681455, 24052813].